Organism: Homo sapiens
Source: Enrichr library PFOCR Pathways 2023
Set type: genes read from a pathway figure of a published paper
Resource: https://pfocr.wikipathways.org/

Genes (11):
- ERBB2 (erb-b2 receptor tyrosine kinase 2)
- GSK3B (glycogen synthase kinase 3 beta)
- IRS1 (insulin receptor substrate 1)
- LIMK1 (LIM domain kinase 1)
- PLCG1 (phospholipase C gamma 1)
- RAC1 (Rac family small GTPase 1)
- RND1 (Rho family GTPase 1)
- ROCK1 (Rho associated coiled-coil containing protein kinase 1)
- ROCK2 (Rho associated coiled-coil containing protein kinase 2)
- RRAS (RAS related)
- SEMA4D (semaphorin 4D)

Set: PMC6018527 F1
Study: PMC6018527
